Organism: Saccharomyces cerevisiae S288C
Source: Gene Ontology annotations
Aspect: molecular function
Evidence codes: IEA electronic annotation; NAS non-traceable author statement

Genes annotated directly (1):
- CAT5 (putative monooxygenase CAT5): enables, IEA

Complexes and other annotated entities (1):
- CoQ biosynthetic complex: enables, NAS PMID:24406904

Further genes annotated to more specific terms (3):
- FMO1 (N,N-dimethylaniline monooxygenase)
- BNA4 (kynurenine 3-monooxygenase)
- COQ6 (putative N,N-dimethylaniline monooxygenase COQ6)

GO term: oxidoreductase activity, acting on paired donors, with incorporation or reduction of molecular oxygen, NAD(P)H as one donor, and incorporation of one atom of oxygen
Catalysis of an oxidation-reduction (redox) reaction in which hydrogen or electrons are transferred from NADH or NADPH and one other donor, and one atom of oxygen is incorporated into one donor.
Identifier: GO:0016709
Parent terms: is a monooxygenase activity; is a oxidoreductase activity, acting on paired donors, with incorporation or reduction of molecular oxygen
Child terms with annotated genes: N,N-dimethylaniline monooxygenase activity (1); kynurenine 3-monooxygenase activity (1); 2-octaprenyl-6-methoxyphenol hydroxylase activity (1); 3-demethoxyubiquinone 3-hydroxylase (NADH) activity (1)
